# uterus morphology variant

Organism: Caenorhabditis elegans
Source: WormBase phenotype annotations

Any variation in the form, structure or composition of the portion of the somatic gonad which encloses the fertilized eggs after their passage through the spermatheca compared to control (Wormatlas).

Genes whose perturbation gives this phenotype (25):
- evl-20 (ADP-ribosylation factor-like protein 2): (allele) WB:WBVar00000193
- evl-8: (allele) WB:WBVar00000192
- evl-14 (Cnd1 domain-containing protein): (allele) WB:WBVar00000186
- evl-4: (allele) WB:WBVar00000191
- evl-7: (allele) WB:WBVar00000198
- egl-13 (HMG box domain-containing protein;Transcription factor egl-13): (allele) WBPaper00006298
- chp-1 (Cysteine and histidine-rich domain-containing protein 1): (RNAi) WBPaper00003759
- evl-2: (allele) WB:WBVar00000207
- evl-21: (allele) WB:WBVar00000210
- evl-6: (allele) WB:WBVar00000208
- sos-1 (Son of sevenless homolog): (RNAi) WBPaper00004213
- hlh-2 (Helix-loop-helix protein hlh-2): (RNAi) WBPaper00024330
- cog-1 (Homeobox domain-containing protein): (RNAi) WBPaper00005610
- evl-15: (allele) WB:WBVar00000212
- cye-1 (G1/S-specific cyclin-E): (allele) WBPaper00004382
- evl-17: (allele) WB:WBVar00000184
- evl-9: (allele) WB:WBVar00000209
- evl-18 (Cell division control protein 45 homolog): (allele) WB:WBVar00000205
- fos-1 (Transcription factor fos-1): (allele) WB:WBVar00000195
- evl-16: (allele) WB:WBVar00000183
- evl-19: (allele) WB:WBVar00000188
- fzr-1 (Fizzy-related protein homolog): (RNAi) WBPaper00005137
- rsef-1 (Ras and EF-hand domain-containing protein homolog): (RNAi) WBPaper00045833
- evl-1: (allele) WB:WBVar00000203
- mac-1 (Protein mac-1): (RNAi) WBPaper00003523

Further genes annotated to more specific terms (7):
evl-24, apc-1, evl-23, evl-13, evl-3, let-418, evl-12

Identifier: WBPhenotype:0000289
Parent terms: is a hermaphrodite reproductive system morphology variant; is a tissue phenotype
Child terms with annotated genes: no uterine cavity (7)
